Organism: Drosophila melanogaster
Source: FlyEnrichr library GO Biological Process 2018
Set type: genes annotated to a Gene Ontology biological process

Genes (12):
- robo1 (roundabout 1)
- ptc (patched)
- Hrs (Hepatocyte growth factor regulated tyrosine kinase substrate)
- ple (pale)
- Sin3A (Sin3A)
- Catsup (Catecholamines up)
- sli (slit)
- Stam (Signal transducing adaptor molecule)
- bnl (branchless)
- robo2 (roundabout 2)
- hh (hedgehog)
- Pu (Punch)

Gene set: regulation of epithelial cell migration (GO:0010632)
